negative regulation of leukocyte differentiation
Homo sapiens, Harmonizome dataset GO Biological Process Annotations 2015

Any process that stops, prevents or reduces the frequency, rate or extent of leukocyte differentiation. (Gene Ontology, GO_1902106)

Link: http://amigo.geneontology.org/amigo/term/GO:1902106
Set type: biological process

Genes (72):
HLX, IHH, SOCS5, IL4R, PGLYRP3, LOC102725035, DTX1, JAK3, INHBA, FSTL3, CCL3, PGLYRP4, TMEM176A, ZBTB46, SFRP1, RC3H1, IFNA2, TLR4, PTPN2, THOC5, ZNF675, FOXP3, MAFB, TNFSF4, CUL4A,
PGLYRP2, MYC, FLT3, ZC3H8, ZFPM1, LILRB1, NF1, LRRC17, CTLA4, BMP4, NRARP, TOB2, ID2, ADIPOQ, IFNL1, TMEM176B, LYN, GPR55, BCL6, LTF, IFNB1, CYLD, FOXJ1, PGLYRP1, C1QC,
LILRB4, PIK3R1, GATA2, NFKBID, HLA-G, RARA, HOXA7, HMGB3, CTNNB1, IRF1, GLI3, TLR3, GPR68, ERBB2, APCS, FBXO7, INHA, IL4, CD74, SHH, CARTPT, INPP4B
